trachea
Homo sapiens, Harmonizome dataset TISSUES Curated Tissue Protein Expression Evidence Scores

1: The cartilaginous and membranous tube descending from the larynx and branching into the right and left main bronchi. It is kept patent by a series of about twenty transverse horseshoe-shaped cartilages. Called also windpipe. 2: One of a system of minute tubes ramifying throughout the body of a terrestrial arthropod and delivering air to the tissues. Called also tracheal tubule. (BRENDA Tissue and Enzyme Source Ontology, BTO_0001388)

Set type: tissue
Association: protein-tissue associations by integrating evidence from manual literature curation
Measurement: association by literature curation

Genes (508):
H2BC15 SERPINB3 MOGAT2 CDKAL1 CRISPLD1 DAGLB B2M CLIC2 RNF34 KCTD20 MTMR6 JARID2 TP53INP1 GK5 SLC22A5 MFAP1 SCNN1A NUDCD2 TACR2 SPIN1 CD200R1 PIGL SLITRK6 FEM1C PHF20
CPNE3 PNPLA7 MECOM NEDD4 PI3 UFC1 GBP6 LGI1 SPIN3 SNX31 LIMS1 CDHR2 GNAI1 CCPG1 GFRA1 OSBPL10 ZDHHC21 DMBT1 TPT1 RPRD2 CRB3 HABP2 ZNF555 ZNF655 ALS2CL
EIF3M ZSCAN2 PLEKHG7 KIT KLF9 MACC1 MRRF SLC11A2 FHL5 HPS4 PFKFB3 TOP3A AQP3 VGLL4 GADL1 ZNF844 TM4SF18 RSU1 RHOBTB2 SMAP2 DNAH12 SH2D3A DPY19L3 MGAT4A MED6
CALCRL STAM2 CTH TXNRD1 STATH PIGK ARL6 PUM2 VWA3A RERG SQSTM1 TBC1D4 ARHGAP5 GBA2 ZBTB25 GALNT2 NUDT12 CCDC78 ATG14 C6orf58 DNAJA4 MRPL27 ATP5F1C STAU1 PIK3C2A
ALKBH8 ANKRD26 ZNF561 PHF8 FA2H VRK3 SLC44A3 ZNF619 PTK2 CBLB TDRD1 PPIA CDC40 TBC1D22B IL5RA UBR3 PAFAH1B2 PPP2R2A HP1BP3 CRKL FAM111B PSMA5 SLC16A5 UGCG ZMYND8
SLC30A7 ACBD3 ATP6V1D KDM4C ECE1 STOML3 PFKFB2 MMS19 HINT3 DRC3 GATD1 RAD9A RASSF6 ETV1 PPP2R3A AKAP19 SLC30A5 C1orf116 SACK1D ALG13 CFAP47 GULP1 MOB4 PEX13 PIP
KCNK5 ZNG1A NAMPT THTPA SLC25A17 SGCD CDHR3 CLDN22 ARSK DCAF11 BCAT1 LARP4B BPIFB2 ATP1A4 PRKAA1 MCC GATAD1 IARS1 SPATA18 DTHD1 RNF145 IRF2 NCEH1 SLC39A6 NR4A1
CIAO2A PRMT9 RBM4 ZSCAN9 SOX13 ATP12A ITGA10 NCOA4 SNX18 ABI3BP UAP1L1 IL15RA HHAT GABRP ARCN1 PRSS23 H2AC6 UTP23 SLC2A1 DNAI1 ZC3H7B BCL2L14 ZNF597 RBMX2 HLA-DQA1
FAM114A1 WWP2 RPL37 KDM7A H2AC11 PCDHB13 ATP6V0A4 KITLG MCAM ZNF438 GJB4 ZNF493 PLD5 ZNF17 MINDY1 POFUT3 CD302 DCTN5 ENTPD1 OGDH KCNT2 GZF1 GPR155 CCR2 FKBP9
TNFRSF19 FNDC3B TAF2 GPD2 MARCHF7 SRP54 ST6GAL1 TMEM45B SBSPON VKORC1L1 PRKAB2 GRAMD2B MASP1 PCNT CD109 BPIFA1 POC1B RPS6KB1 KIAA0753 NUMB ZFYVE26 TOM1L1 PTGS1 GRHL1 DDI2
TCN1 MARVELD2 PPIP5K1 SMCHD1 MPZL3 DGCR2 CMTR2 SLC35A2 MFN1 POLK NOS3 ADH7 CRACR2A PTGFR DNAH2 CCDC39 CADPS2 OSBPL6 B3GALT5 CCNT2 CYP4X1 SLC60A1 C1QTNF7 RPRD1A FCRL3
CRISP3 CEP41 MARS2 EHF CEBPG MATN1 PLEKHB1 SMPDL3B SERPINB11 PDXDC2P-NPIPB14P SHOC2 ZKSCAN4 TOP1 PARP9 CYP4F3 ABCB9 GPC4 SLC15A2 DMGDH MYSM1 RGS4 GRAMD1C TMEM237 CXCL17 TC2N
IL2RB BAG4 ARHGAP39 OAS2 RBM18 MAPRE2 PDGFD ZNF350 FECH SSR3 ELF1 NUDT4 TMEM71 USP6NL YIPF6 DUOX1 EDC4 GLG1 CLCN3 RNF138 RAPGEF4 WWC3 PCSK1 ASB14 NCKAP1
METAP1 GHITM BCAP31 VEGFC ZNF461 DCAF12 RAB29 IREB2 MCMDC2 ZNF221 DPP9 CCDC25 CREB5 DNAI4 TMEM79 EPS8 SLC28A3 LTF GAB3 TBC1D8 TRIM14 NRIP2 SCYL2 NUP160 SP7
SLC39A8 UBXN4 AP4S1 ZC3H14 CYBRD1 FLT1 TINAGL1 SLC30A6 DLG3 MKS1 DIS3 DCTN1 EDIL3 ST8SIA4 ARF3 ZBTB41 EDNRA FRMD8 CHRFAM7A EPS15 TRPS1 PTGR3 DCUN1D1 IGFBP7 DAXX
CDC50A ITCH ASPH SLC19A2 GART MORC3 PRORP BTLA NPNT MAPK6 ARF6 RRP7A HYOU1 CDK17 F11R SAMHD1 ENOSF1 DIPK2A ETFA CHFR SLC5A1 ADIPOR2 SP3 CA12 RBL2
ATRN EPN3 COPS7B RRM2B AREL1 FMO5 MSI2 LZIC ERO1A ANKMY1 LCP2 ANXA8L1 TIRAP NXF1 TLE3 TMEM243 TLCD5 ZG16B SEC22C GAS7 CD28 PRPSAP2 TNFAIP3 MAP3K7 ABCD2
CYP4F2 HDAC9 MAP2K3 NR5A2 CANX UBXN2B EMB FOXA1 ATXN7 ACOX1 RAB37 MTNAP1 DDX42 TSPAN31 ALDH3A2 ATXN2 WDR4 C5AR2 SOX5 IL33 HGSNAT CIPC IL6R ZBTB11 CHURC1
PROS1 SLC16A14 XIRP1 ZNF33A MANBAL TRPM4 PDGFRA ANKFY1 SDR16C5 PHC2 TMCO1 PRKACB FZD4 TSGA10 SEMA3E PEX1 STOML2 SRSF3 CDH19 CELF1 CARF NUP43 SEC22A KCNAB1 TMEM184A
TRAF6 CRNKL1 RFWD3 LAD1 NEK10 VAC14 SLC23A2 VAV3 HSD17B13 RBMS3 UGT2A1 MEOX2 SMARCD2 RPS4Y1 UTY SUSD1 PRR4 PARP14 DEFB103B KRI1 TRAPPC11 PIAS1 TECPR1 AIF1L OS9
ME2 SCAF4 TSLIG2 MYO1C STRN3 DEFB103A COL21A1 PDIK1L
